# Glycoprotein hormones

Organism: Homo sapiens
Source: Harmonizome dataset Reactome Pathways 2024
Set type: pathway
Association: protein-pathway associations from curated pathways
Measurement: association by literature curation

Genes (10):
- CGA (glycoprotein hormones, alpha polypeptide)
- CGB3 (chorionic gonadotropin subunit beta 3)
- FSHB (follicle stimulating hormone subunit beta)
- INHA (inhibin subunit alpha)
- INHBA (inhibin subunit beta A)
- INHBB (inhibin subunit beta B)
- INHBC (inhibin subunit beta C)
- INHBE (inhibin subunit beta E)
- LHB (luteinizing hormone subunit beta)
- TSHB (thyroid stimulating hormone subunit beta)

Link: https://reactome.org/PathwayBrowser/#/R-HSA-209822
